Organism: Dictyostelium discoideum
Source: Gene Ontology annotations
Aspect: molecular function
Evidence codes: IBA biological aspect of ancestor; IDA direct assay; IEA electronic annotation; ISS sequence or structural similarity

Genes annotated directly (8):
- redC (NADPH-dependent diflavin oxidoreductase 1): enables, ISS; IBA; IEA
- noxB (flavocytochrome b large subunit): enables, ISS PMID:15950752
- agps (alkyl-dihydroxyacetonephosphate synthase): enables, IDA PMID:17562315; IDA PMID:17606910; IEA
- xdh (xanthine dehydrogenase): enables, IEA; ISS
- noxA (flavocytochrome b large subunit): enables, ISS PMID:15950752
- redA (NADPH-cytochrome-P450 oxidoreductase): enables, IBA; ISS PMID:18218133
- redB (NADPH-cytochrome-P450 oxidoreductase): enables, IBA; IEA
- noxC (flavocytochrome b large subunit): enables, ISS PMID:15950752

Genes annotated directly: enables, IEA (33):
- sdhA (complex II, flavoprotein subunit)
- DDB_G0289183 (hypothetical protein)
- DDB_G0274585 (hypothetical protein)
- DDB_G0280851 (hypothetical protein)
- DDB_G0281399 (hypothetical protein)
- DDB_G0289929 (hypothetical protein)
- chdh (choline dehydrogenase)
- DDB_G0269576 (hypothetical protein)
- DDB_G0270500 (hypothetical protein)
- DDB_G0292042 (glucose-methanol-choline oxidoreductase)
- DDB_G0289697 (FAD dependent oxidoreductase domain-containing protein)
- kmo (kynurenine 3-hydroxylase)
- DDB_G0289779 (hypothetical protein)
- DDB_G0271660 (hypothetical protein)
- DDB_G0275585 (hypothetical protein)
- dus2l (tRNA-dihydrouridine synthase 2-like protein)
- acad8 (acyl-CoA dehydrogenase)
- DDB_G0283303 (hypothetical protein)
- dus1l (tRNA-dihydrouridine synthase 1-like protein)
- DDB_G0277081 (hypothetical protein)
- DDB_G0289605 (hypothetical protein)
- DDB_G0289931 (hypothetical protein)
- sqle (squalene epoxidase)
- DDB_G0289927 (hypothetical protein)
- ivdA (isovaleryl-CoA dehydrogenase, mitochondrial)
- dus3l (CCCH-type zinc finger-containing protein)
- coq6 (hypothetical protein)
- DDB_G0289925 (N,N-dimethylaniline,NADPH:oxygen oxidoreductase, N-oxide-forming)
- acadsb (acyl-CoA dehydrogenase)
- DDB_G0269892 (hypothetical protein)
- DDB_G0267624 (hypothetical protein)
- dus4l (tRNA-dihydrouridine synthase 4-like protein)
- DDB_G0285535 (hypothetical protein)

Genes annotated directly: enables, IBA (14):
aifD, aifB, ilvB, DDB_G0276065, DDB_G0288735, DDB_G0270990, DDB_G0267824, DDB_G0271340, acoA, DDB_G0286763, DDB_G0276245, DDB_G0286669, aifC, DDB_G0272230

Genes annotated directly: enables, IEA; IBA (8):
- DDB_G0289993 (acyl-CoA oxidase)
- lpd (dihydrolipoamide dehydrogenase)
- DDB_G0270806 (hypothetical protein)
- etfa (electron transfer flavoprotein alpha subunit)
- thyA (thymidylate synthase)
- gsr (glutathione reductase)
- DDB_G0277477 (acyl-CoA oxidase)
- gcdh (glutaryl-CoA dehydrogenase)

Further genes annotated to more specific terms (16):
DDB_G0287695, fhbA, DDB_G0280189, cmfB, fhbB, DDB_G0286363, DDB_G0291071, ddo-2, DDB_G0275669, DDB_G0279137, sqrdl, DDB_G0288849, DDB_G0292328, aif, ddo-1, DDB_G0274205

GO term: flavin adenine dinucleotide binding
Binding to FAD, flavin-adenine dinucleotide, the coenzyme or the prosthetic group of various flavoprotein oxidoreductase enzymes, in either the oxidized form, FAD, or the reduced form, FADH2.
Identifier: GO:0050660
Synonyms: FAD or FADH2 binding; flavine-adenine dinucleotide binding
Parent terms: is a nucleotide binding; is a anion binding
Child terms with annotated genes: FAD binding (39)
